Disease: Esophageal Spindle Cell Carcinoma
Species: Homo sapiens
Database: DisGeNET, all sources
UMLS: C2987252
Class: Neoplastic Process

Score below 0.1, mostly text-mined (15):
CCND1 TP53 CD1A CD1B CD1C CDKN2A CSF3 EGFR MET MRC1 POLE SMARCB1 ZEB1 VIM H3P10
